Set: CBC691 (GTPBP2)
Species: Homo sapiens
Database: Harmonizome dataset NURSA Protein Complexes
Set type: protein complex
Association: protein-protein complex associations by identification of protein in complex recovered using IP-MS
Measurement: protein complex by immuno-precipitation followed by mass spectrometry

Genes (215):
ABRAXAS2 ACTG1 ACTG2 ACTL6A ACTR5 AHNAK ALDH7A1 ANLN ARFGAP2 ARHGEF2 ARID1B BABAM1 BABAM2 BRCC3 BSCL2 C4B CCT2 CCT8 CHD5 CHD8 CKAP5 CLASP1 CLTC CNOT1 CNOT12
COIL COPZ1 CSRP3 DBNL DCD DDB1 DDIT4 DDX17 DDX21 DDX39A DDX3Y DDX46 DDX47 DDX5 DDX52 DNAJC13 DNM2 DNM3 DOCK6 DSP DYNC1H1 DYNLL2 DYRK2 EEF1A1 EEF1A2
EIF4A2 EIF4A3 EIF4G1 ELOC ENKD1 FBL FCN2 FLNA FLNB FNBP4 GAPVD1 GCN1 GEN1 GMEB1 GTF2I GTF2IRD2B GTF3C1 GTF3C3 H2AC7 HAPLN4 HCFC1 HDAC1 HDAC2 HNRNPF HNRNPK
HNRNPM HNRNPR HNRNPU HSP90AA1 HSP90AB1 HSPA1B HSPA1L HSPA2 HSPA5 HSPA6 HSPA8 HSPB1 INPPL1 INTS1 IQGAP1 KDM1A KHDRBS1 KHSRP KIF11 KIF14 KIF22 KIF23 KLC3 LARP1 LAS1L
LDAF1 LGALS3BP LMNA LOC100130283 LRRN2 LYZ MAD1L1 MATR3 MKI67 MRE11 MROH7 MSH2 MSH6 NAB2 NAT10 NCOR1 NFKB2 NFX1 NOLC1 NOP10 NOP56 NPM1 NUMA1 NUP133 NUP153
OXSR1 PARP1 PATL1 PBRM1 PCBP1 PCBP2 PCBP3 PFKM PFKP PGR PLEKHM1 POLR1A POLR1B POLR1C POLR1G POLR2H PRC1 PRDX1 PRDX6 PRPF31 PRPF40A PTBP1 PUF60 RAB14 RACGAP1
RAD17 RANGAP1 RAVER1 RBM15 RBM25 RBM39 RCOR1 RFC1 RFC2 RFC3 RFC4 RFC5 RIF1 RPL11 RPRD2 RPS14 RPS25 RUVBL1 RUVBL2 SCAF8 SF3A1 SFPQ SLC19A3 SMARCA4 SMARCA5
SMARCB1 SMARCC1 SMARCC2 SMARCD1 SMC3 SNAP47 SNRNP200 SNRPA STXBP3 SYN1 TAF4 TANC1 TARDBP TCOF1 TFG TOP1 TOP2A TRIM21 TRIM28 TRIM29 TRIM33 TRIP11 TRPM1 TTC19 TTLL8
TTN TUBA1C TUBA3E TUBB TUBB2A TUBB4B TUBB6 TUBB7P UBA52 WASHC2A WIPI2 WRNIP1 XPO1 ZC3H18 ZNF148
